Organism: Homo sapiens
Source: Enrichr library Cancer Cell Line Encyclopedia
Set type: genes highly expressed in a cancer cell line relative to other lines
Resource: https://portals.broadinstitute.org/ccle/home

Genes (202):
NPTX2, TRPM8, NPPC, GAS7, CMTM5, CADM4, GNG2, SDC3, PRIMA1, PLEKHS1, KIAA1549L, TYR, ARSK, COL22A1, C8orf58, PLXNB3, LINC00189, LRRC23, TMPRSS5, NIM1K, LINC00310, TXK, PLEKHA4, KIAA1755, TRIM9,
C1QTNF3, GLB1L, LOXL4, FRMD5, OLIG2, ITGB3, ANGPTL4, POU3F2, C8orf48, MOG, MPZ, SOX10, GRIK2, HLA-DQB1, LINC02915, REG3G, DCT, PAX3, COX7A1, DNAH9, FOXD3, SLC24A2, DEFB124, EDNRB, SPATA6,
TGFA, LOC648691, MMP17, CRADD, CCDC102B, FXYD7, MFSD12, CYTL1, RCAN1, SMCO3, B3GALT2, CD200, GDNF, SERPINA5, CITED1, MRGPRX4, ROPN1, ITPK1, LOC100506459, CYP7B1, CHL1, CNP, S100B, EGR3, CIITA,
ABCB4, TDRD9, LOC151760, A2M, TAFA2, LINC00327, CUBN, PRSS35, ZFP57, HLA-DPB1, MOXD1, MMP8, TMEM171, CHL1-AS2, H2AP, SORCS1, CYP2A7, ST8SIA5, FBXO7, GJA5, LOC100505498, APOD, PRMT2, ANKH, PTCHD4,
P2RY12, SLC37A2, C10orf90, RNF180, INPP5F, PPBPP2, CSPG4, SHC4, ERMN, EVC, FCRLA, FABP7, FOLH1, NGFR, LRRTM4, ABHD2, SLAMF9, CD74, LINC00052, TBXAS1, TRIM51, CNGA1, RFTN2, SHISA9, SLC4A3,
KRT12, NCAM1, LOC157381, MOSPD2, LAMA4, TEX41, SYTL5, TRPV4, MRPS6, RNASE1, HLA-DOA, PLA2G5, MMP16, ST3GAL4, MGP, ZMYND12, ASPA, ZMAT4, GLUD2, CSF2RA, LINC01587, RHOJ, TRAF1, LOC100506457, CD96,
OPCML, ALX1, MOSMO, EMILIN1, TFAP2E, TMEM163, PMP2, TRIM48, TCN1, TRIM58, TNFRSF19, SLC5A3, S100A1, TF, MAG, REM1, SYN3, GPR155, TOM1L2, IL1RAPL1, PLP1, MRGPRX3, KCNJ10, MYOZ2, RARA,
CDH19, ITIH6, FGF12, MARCHF2, VPS13D, EXTL1, SERPINA3, SLC14A1, GABRA3, SEC14L5, FGFBP2, HSPA6, SCRG1, ANGPTL7, SLC35F1, SH3TC2, IL24, HLA-DQA1, SHISA4, C5orf58, IGSF3, NFATC2, AKAP3, PYGB, RXRG,
MGAM, BFSP1

Gene set: SKMEL24 SKIN
